Organism: Caenorhabditis elegans
Source: WormEnrichr library GO Cellular Component AutoRIF
Set type: genes linked to the term through PubMed papers that mention both

Genes (109):
gcy-12 syg-1 sax-7 egl-3 rme-8 unc-52 zag-1 xbx-1 ttr-52 exoc-8 dyn-1 maco-1 lrr-1 pkc-1 eff-1 sel-12 unc-5 nca-2 che-11 egl-44 che-3 rab-6.2 syg-2 mec-10 unc-1
mnr-1 mec-2 dlk-1 che-13 ttx-1 osm-5 ahr-1 mec-3 ast-1 egl-4 mec-1 unc-40 unc-33 unc-16 unc-77 nlg-1 odr-10 osm-1 alfa-1 rab-5 lin-44 sam-4 dpy-18 unc-44 spd-2
vps-35 unc-53 tph-1 unc-73 lig-4 max-1 osm-6 psr-1 egl-46 madd-2 nrf-5 daf-19 ida-1 lin-10 lin-11 cil-7 sng-1 daf-16 daf-25 sec-8 dma-1 ced-6 unc-101 tiam-1 prkl-1
ykt-6 ced-7 par-4 bam-2 egl-19 cav-1 snx-1 glr-1 che-2 nrx-1 mec-4 fntb-1 lin-12 daf-6 che-12 ric-3 plr-1 rab-10 unc-86 cebp-1 daf-10 che-10 osm-3 lov-1 ppk-1
unc-6 hpo-30 vang-1 hsp-4 unc-116 kpc-1 spon-1 mec-8 che-14

Gene set: dendrite membrane (GO:0032590)
